Organism: Homo sapiens
Source: miEAA, miRTarBase mature

microRNAs (1):
hsa-miR-155-5p

microRNA set: XPNPEP1
